Arthrochalasia Ehlers-Danlos syndrome
Homo sapiens, Orphanet rare diseases and associated genes

A form of Ehlers-Danlos syndrome (EDS) characterized by congenital bilateral hip dislocation, severe generalized joint hypermobility with recurrent joint dislocations and subluxations, hyperextensible and/or fragile skin.

Identifier: ORPHA:1899
Parent terms: is a Ehlers-Danlos syndrome

Associated genes (2):
- COL1A2 (collagen type I alpha 2 chain): disease-causing germline mutation(s), PMID:9295084 PMID:8071956
- COL1A1 (collagen type I alpha 1 chain): disease-causing germline mutation(s), PMID:9295084 PMID:1867198
